cadmium ion import into vacuole
Schizosaccharomyces pombe, Gene Ontology annotations

The directed movement of cadmium ions into the vacuole.

Identifier: GO:0036249
Parent terms: is a vacuolar transmembrane transport; is a cadmium ion transmembrane transport
Aspect: biological process
Evidence codes: IMP mutant phenotype

Genes annotated directly (1):
- hmt1 (vacuolar phytochelatin and glutathione S-conjugate ABC family transmembrane transporter Hmt1): involved in, IMP PMID:19001374
